# Ehmt1

Organism: Mus musculus
Source: miEAA, miRTarBase mature

microRNAs (5):
mmu-miR-136-5p, mmu-miR-342-3p, mmu-miR-377-3p, mmu-miR-5116, mmu-miR-582-5p
